microRNA set: GABBR2
Species: Homo sapiens
Database: miEAA, NPInter mature

microRNAs (32):
hsa-miR-1207-3p hsa-miR-1208 hsa-miR-1236-3p hsa-miR-125a-3p hsa-miR-1286 hsa-miR-129-2-3p hsa-miR-1294 hsa-miR-150-3p hsa-miR-19a-3p hsa-miR-19b-1-5p hsa-miR-19b-2-5p hsa-miR-2276-3p hsa-miR-3127-5p hsa-miR-3141 hsa-miR-3183 hsa-miR-33b-3p hsa-miR-4307 hsa-miR-4320 hsa-miR-4458 hsa-miR-4500 hsa-miR-450b-3p hsa-miR-507 hsa-miR-515-3p hsa-miR-519e-3p hsa-miR-520d-3p
hsa-miR-524-3p hsa-miR-552-3p hsa-miR-557 hsa-miR-617 hsa-miR-759 hsa-miR-940 hsa-miR-98-5p
